Organism: Homo sapiens
Source: Enrichr library DepMap CRISPR GeneDependency CellLines 2023
Set type: genes whose CRISPR knockout reduces the fitness of a cancer cell line
Resource: https://depmap.org/

Genes (522):
AARS2, ADAT2, ADAT3, ADRM1, AGAP9, AIFM1, ALG8, AMBRA1, AMY2A, ANKRD49, ANKRD52, AQP7, ARF1, ARF6, ARHGEF7, ARID2, ARMC5, ATP5MC2, ATP5ME, ATP5PF, ATP5PO, ATXN10, AXIN1, B3GAT3, BBLN,
BIRC2, BRAP, BRAT1, BRD7, BTAF1, C17orf58, C18ORF21, C19orf25, C1D, C1QBP, CACNB3, CACYBP, CAND1, CARM1, CASC3, CBLL1, CCDC12, CCDC137, CCDC144A, CCDC43, CCDC51, CCDC93, CCNC, CCP110, CD2BP2,
CD5, CDK6, CDK8, CEP135, CEP55, CEPT1, CHD8, CHMP1A, CHTF8, CHUK, CIP2A, CIRSR, CIT, CIZ1, CKAP2L, CKS2, CMC1, CNN2, CNOT2, CNOT7, COA5, COA6, COA7, COASY, COG4,
COX6B1, COX6C, COXFA4, CRYGD, CTAGE9, CTC1, CTDNEP1, CTNND1, CWC25, CYB5B, CYB5R4, DCP2, DCPS, DDN, DDX1, DDX19A, DDX28, DHX30, DHX35, DICER1, DMRTC2, DNAJA1, DNAJC2, DNLZ, DOLK,
DOLPP1, DPH1, DPH2, DPH6, DPM3, DPY19L2, DPY30, DRAP1, DROSHA, DSTN, DYNC1LI2, EAF1, EARS2, EFNA3, EFR3A, EGFR, EHMT2, EIF3K, EIF3L, EIF5AL1, EIF5B, ELOF1, ENO1, ERCC6L, ESRRA,
EXT1, EXTL2, FAAP100, FAAP20, FAF2, FAM25A, FAM50A, FARS2, FBXO11, FIS1, FLII, FOSL1, FUBP1, G6PD, GAB1, GADD45GIP1, GATB, GCN1, GET1, GFM1, GFM2, GGNBP2, GJA3, GLMN, GLRX5,
GOLGA6B, GOLGA8N, GOLGA8R, GPAT2, GPI, GTPBP10, GTPBP8, GTSE1, H2AC7, H2AC8, H2BC3, H3-3B, H3-4, H3C11, HAPLN2, HARS2, HELZ, HEXIM1, HMGXB3, HNRNPA1, HNRNPA1L2, HNRNPA2B1, HNRNPF, HNRNPH3, HSBP1,
HSD17B10, HSD17B12, HSF1, HSPA13, HSPA14, IBA57, ICE2, IDH3A, IGLON5, ILK, IMMT, INHBE, INTS10, INTS13, INTS14, INTS15, IQGAP3, IRF2BP2, ISCA1, IST1, JMJD6, JUNB, KATNB1, KDM8, KEAP1,
KIAA2013, KIF14, KIF15, KIF22, KIFBP, KLF5, KMT2D, KMT5B, KRTAP5-1, KRTAP5-3, KRTAP9-6, LARS2, LCE1B, LCMT1, LENG8, LGALS9, LIN37, LIN54, LLPH, LMNA, LRRC37A3, LSM12, LUC7L2, MAEA, MALL,
MAPK14, MAPRE1, MARK2, MATR3, MCMBP, MCPH1, MEAF6, MED24, MED25, MED7, MEN1, METTL1, METTL17, MGAT1, MGAT2, MIPEP, MPHOSPH8, MPRIP, MRE11, MRPL11, MRPL12, MRPL14, MRPL16, MRPL17, MRPL18,
MRPL2, MRPL20, MRPL22, MRPL23, MRPL28, MRPL30, MRPL40, MRPL42, MRPL46, MRPL47, MRPL50, MRPL51, MRPL52, MRPL54, MRPL58, MRPS15, MRPS17, MRPS18B, MRPS2, MRPS25, MRPS26, MRPS27, MRPS28, MRPS33, MRPS35,
MRPS6, MRPS7, MS4A5, MS4A8, MTIF2, MTRF1L, MYBL2, MYO1H, NAA35, NARS2, NASP, NCKAP1, NDE1, NDUFA13, NDUFA6, NDUFA8, NDUFAF3, NDUFS1, NDUFS2, NKTR, NME2, NONO, NOSIP, NR2C2AP, NRDC,
NSMCE1, NSMCE2, NSMCE4A, NSUN4, NUP35, NUP58, NXT1, ODR4, OLA1, OR1E2, OR8I2, ORC3, OST4, PAK2, PARN, PCM1, PDCD5, PDCD6, PDCD6IP, PDCL3, PFDN4, PGM3, PHF12, PHF23, PIGH,
PITRM1, PKN2, PLCB3, PMM2, POC1A, POLG, POLR1G, POLR2M, POM121, POT1, PPA2, PPME1, PRAMEF18, PRAMEF20, PRDX2, PRKRIP1, PRPF39, PSMG1, PTCD1, PTMS, PTP4A1, PTTG1, QRSL1, RAB35, RAB6A,
RALGAPA1, RANBP1, RARS2, RASA4, RASGRP2, RBIS, RBM10, RBSN, RCC1L, RELA, RFC1, RGP1, RGPD4, RHBDF1, RIPK3, RMI2, RNASEH2A, RNASEH2C, RND1, RNF123, RNF168, RNF40, RNH1, RPP25L, RPRD1B,
RRAGA, RRAGC, RSAD1, RSRC2, RTN3, RTRAF, RTTN, SCAF4, SCG5, SDHAF2, SEPSECS, SEPTIN2, SETD2, SIGLEC11, SKIC2, SLC25A26, SLC25A28, SLC25A38, SLC35A2, SLF1, SLMAP, SMARCA4, SMARCC2, SMPD4, SNRNP48,
SNRPA, SNX15, SOCS3, SOWAHC, SOX10, SPAG5, SPATA31A7, SPICE1, SPOP, SPTLC2, SPTSSA, SSBP1, STAMBP, STARD7, STEEP1, STN1, STRIP1, STX4, STXBP3, SUZ12, SYNCRIP, TACC3, TADA2A, TADA3, TAF1D,
TAFAZZIN, TBC1D28, TBL1XR1, TCERG1, TCF7L1, TEAD1, TECR, TEDC1, TEFM, TEN1, TFB1M, THOC6, TIAL1, TIPARP, TIPRL, TMSB10, TNPO1, TOX4, TP63, TPRKB, TRAF2, TRIM28, TRIT1, TRMT61A, TROAP,
TRUB2, TSC2, TSEN34, TTC7A, TUBB4B, TUBD1, TUBE1, TUFM, TWNK, TXNRD1, UAP1, UBA5, UBA6, UBE2A, UBE2H, UBE2S, UBE2V1, UBR5, UCHL5, UFC1, UFL1, UFM1, UFSP2, UGP2, UNC45A,
UQCRB, UQCRQ, USE1, USP17L10, USP17L13, USP32, UTP14A, VEZT, VPS36, VPS37C, VPS45, VPS4A, VPS4B, VPS52, VPS54, VTA1, VTI1B, WAC, WAPL, WARS2, WASHC2C, WDR26, WDR4, WDR73, WRAP73,
XRCC2, YAP1, YBEY, YEATS2, YIPF3, YJEFN3, ZC3H10, ZC3H13, ZFC3H1, ZFP36L1, ZFP36L2, ZFX, ZNF143, ZNF236, ZNF273, ZNF285, ZNF468, ZNF91, ZNF98, ZNHIT1, ZSWIM8, ZZZ3

Set: UPCI-SCC-026
